# 6q16 copy number variation

Organism: Homo sapiens
Source: Harmonizome dataset WikiPathways Pathways 2024
Set type: pathway
Association: protein-pathway associations from curated pathways
Measurement: association by literature curation

Genes (14):
LEP, INS, GHSR, NPY, GHRL, BDNF, AGRP, MC4R, LEPR, SIM1, POMC, NTRK2, INSR, ARNT

Link: https://www.wikipathways.org/pathways/WP5400.html
